# metanephric mesenchymal cell migration (GO:0035789)

Organism: Mus musculus
Source: miEAA, GO Annotations indirect mature

microRNAs (4):
mmu-miR-29a-3p, mmu-miR-149-5p, mmu-let-7b-5p, mmu-miR-29b-1-5p
